# Dnajb4

Organism: Mus musculus
Source: miEAA, miRTarBase mature

microRNAs (9):
mmu-miR-297a-5p, mmu-miR-9-5p, mmu-miR-101a-3p, mmu-miR-466i-3p, mmu-miR-329-3p, mmu-miR-101b-3p, mmu-miR-101c, mmu-miR-466q, mmu-miR-362-3p
